hsa-miR-548ag
Homo sapiens, Harmonizome dataset TargetScan Predicted Conserved microRNA Targets

Link: http://www.targetscan.org/cgi-bin/targetscan/vert_70/targetscan.cgi?mirg=hsa-miR-548ag
Set type: microRNA
Association: target gene-microRNA associations predicted using conserved miRNA seed sequences
Measurement: association by computational motif search

Genes (319):
CDS2, CEP97, EPHB1, NELL2, FAM89A, DTL, EHBP1, DNMT3B, RAPGEF5, CTNNA1, EFEMP1, WDR17, MCMBP, MYCBP, ZNF362, GALNT7, LCOR, HNRNPA2B1, ANKRD17, CUL5, ANKRD50, PIAS1, ITPK1, SASS6, AMMECR1,
IRS2, PWP1, RSKR, TMEM255A, SLC25A40, ITPR3, RORA, PPP3R1, ZNF777, TET3, MIER1, LMO4, SUN1, ADGRG2, DICER1, PELI2, PCMT1, SMNDC1, PITPNA, RGS9BP, DENND1A, ABHD2, TCAF1, EIF2S3, CDC27,
GSE1, BCL11B, PCMTD1, MED21, CSTF1, RNF216, PCYT1B, RASAL2, ACVR2B, TMEM178B, APPBP2, SON, BICD2, UBE2E3, SNX6, DDX19B, MRO, PUM2, FGF11, CARF, KCMF1, HACD3, BACH2, ABHD10, UBE2F,
RARB, NIPA2, AFDN, PTPRF, MBNL3, FHDC1, PCNX1, TPM3, CHODL, ARG2, HOMEZ, PSMD7, USP42, CIT, MAP2, RGL1, ZFX, USF3, MEIS2, ZNF770, TFAM, RBM4, UBE2Q1, FBXO21, RBM14-RBM4,
PMEPA1, SPATS2, C1orf174, CNST, PCK1, UHRF2, ADGRG7, KDM2B, PCDH18, FAM91A1, INSIG1, ANKRD13A, FZD5, FTH1, TBC1D12, GNB4, EGR2, RIOX1, TSPAN5, PKNOX1, TTC28, RHOA, ATP2B1, DNAAF9, SMIM21,
HOXC8, IL17RD, PAK2, ZDHHC21, WNK1, EVI5, NEGR1, HPS3, NOL4L, MATN2, AMFR, OTUD6B, ZHX2, BTBD7, METAP2, SOX9, TRIR, RSU1, EREG, VEZF1, PANK1, CSNK1G1, STX6, SCN7A, MAN1A1,
NEUROD2, PTEN, EGR3, DCANP1, CALM1, PGCKA1, PPM1A, POLD3, F13A1, PIK3C2B, RABL3, NFYB, KLHL24, PHF20, KDM7A, ACKR3, MAML3, PSD3, SDK2, EZR, HSPA4L, GPC6, PLPPR4, TNKS2, GPM6B,
PTBP2, HNRNPA3, ZNF280D, ZCCHC2, MPRIP, PRKCH, TMEM229A, SYT11, VAPA, YPEL1, PPARGC1B, RNGTT, SMG1, PATL1, ULK2, DLEU7, IPO8, DENND1B, FBXO34, UBP1, BIRC6, DUSP6, CAPN6, SLC4A7, CEP350,
EXOC5, RIC1, GAB1, EBF1, CPEB3, USP34, TENT4A, SPOPL, NEUROD1, INSM1, GREM2, CPEB2, HOXA3, OGT, MEF2C, RAB10, KCNMA1, ADGRL2, UBE2E1, CAMK2N2, TRIM39, PRP4K, CASK, PTER, OSBPL11,
DCP2, GDNF, SPPL3, UBE2K, LIMCH1, DNAJC6, CMTM4, IKBKE, RAB5B, EIF4EBP2, CHL1, TBC1D20, ZDHHC2, BCL6B, CYRIA, ZSCAN29, DLGAP3, ATF7, CCNG2, HELZ, UBE2W, TIFAB, OPN5, CCDC88A, PCGF5,
ZIC1, SLC38A1, CELF2, PRRC2B, TNRC6A, PURB, ELAVL1, BCL2, SSH2, RPS6KB1, EIF4E3, LINC03122, EML1, PHF6, PHAX, AGFG1, CDH6, STRN, CYBRD1, RBMS2, GRM1, NR1D2, ZEB2, KREMEN1, FOXP2,
CNOT6L, PRDM16, ARID5B, STK35, PTCHD1, PHIP, FAM76A, RETREG2, PRTG, ZFAND5, ARNT, SP3, FAM110B, LINC02898, LPP, TENM1, AFF4, ERBB4, CDON, BCL2L11, LIN54, LRATD1, APOLD1, BNC2, SAMD5,
MYT1L, CACNA1C, TMED5, SLC25A36, SMAD2, GK5, AAK1, KLF12, SYNPO2, MTF1, GRIN3A, ZNF275, FBXL20, C1GALT1, AP3M1, ATXN1, COX15, GATAD2B, PLXNA2
